Relations of Homo sapiens HMX1 in MSigDB transcription factor motif sets, through Pathway Commons

HMX1 controls expression of ACIN1; AMPH; ANKRD39; ARID4B; ATOH1; BCL2L2; C14orf119; CACNB2; CBLN1; CCDC177; DAAM2; DAZAP1; EIF3B; EP300; FGF12; GGPS1; ID1; IRX4; JMJD6; JUNB; KCNB2; KCNN1; KREMEN2; LHFPL1; LRRK1.
HMX1 controls expression of NKX2-2; OMG; PBX1; PHF12; PTPRT; R3HDM1; RTL9; SLC20A1; SLC25A28; SLC25A3; SLITRK1; SMAD2; SMAD3; TEPSIN; TNPO2; TRERF1; TRRAP.
HMX1 has its expression controlled by LEF1; MAZ.